Organism: Homo sapiens
Source: Enrichr library Rummagene transcription factors
Set type: gene sets mined from supplementary tables of open-access papers
Resource: https://rummagene.com/

Genes (60):
- ZBTB7C (zinc finger and BTB domain containing 7C)
- RBM38 (RNA binding motif protein 38)
- MT2A (metallothionein 2A)
- ANK2 (ankyrin 2)
- ARF6 (ARF GTPase 6)
- KIAA0753 (KIAA0753)
- SLC39A10 (solute carrier family 39 member 10)
- PLEKHG1 (pleckstrin homology and RhoGEF domain containing G1)
- KLHDC7B (kelch domain containing 7B)
- HNF4A (hepatocyte nuclear factor 4 alpha)
- ABCG1 (ATP binding cassette subfamily G member 1)
- CDKN2B (cyclin dependent kinase inhibitor 2B)
- SPAG7 (sperm associated antigen 7)
- INHBE (inhibin subunit beta E)
- MAOA (monoamine oxidase A)
- FRMD8 (FERM domain containing 8)
- TVP23C (trans-golgi network vesicle protein 23 homolog C)
- TVP23B (trans-golgi network vesicle protein 23 homolog B)
- HERPUD1 (homocysteine inducible ER protein with ubiquitin like domain 1)
- DUSP2 (dual specificity phosphatase 2)
- SCAI (suppressor of cancer cell invasion)
- PKD2 (polycystin 2, transient receptor potential cation channel)
- PMF1 (polyamine modulated factor 1)
- SLIT1 (slit guidance ligand 1)
- EPDR1 (ependymin related 1)
- ATP8B2 (ATPase phospholipid transporting 8B2)
- ABCA12 (ATP binding cassette subfamily A member 12)
- XDH (xanthine dehydrogenase)
- SEL1L (SEL1L adaptor subunit of SYVN1 ubiquitin ligase)
- NOP9 (NOP9 nucleolar protein)
- MT1X (metallothionein 1X)
- TSC22D1 (TSC22 domain family member 1)
- CMKLR2 (chemerin chemokine-like receptor 2)
- FAM161B (FAM161 centrosomal protein B)
- LIMS1 (LIM zinc finger domain containing 1)
- SPIRE1 (spire type actin nucleation factor 1)
- KIAA0513 (KIAA0513)
- TSC22D3 (TSC22 domain family member 3)
- TMEM39A (transmembrane protein 39A)
- TXNIP (thioredoxin interacting protein)
- NDE1 (nudE neurodevelopment protein 1)
- PGRMC2 (progesterone receptor membrane component 2)
- FICD (FIC domain protein adenylyltransferase)
- ADM2 (adrenomedullin 2)
- PMF1-BGLAP (PMF1-BGLAP readthrough)
- GCLC (glutamate-cysteine ligase catalytic subunit)
- TVP23C-CDRT4 (TVP23C-CDRT4 readthrough)
- FRMD8P1 (FERM domain containing 8 pseudogene 1)
- LAMP3 (lysosome associated membrane protein 3)
- ANGEL1 (angel homolog 1)
- NUPR1 (nuclear protein 1, transcriptional regulator)
- ENTPD5 (ectonucleoside triphosphate diphosphohydrolase 5)
- CDKN2A (cyclin dependent kinase inhibitor 2A)
- TMEM267 (transmembrane protein 267)
- SYNE1 (spectrin repeat containing nuclear envelope protein 1)
- MKX (mohawk homeobox)
- PTGR2 (prostaglandin reductase 2)
- FAM167A (family with sequence similarity 167 member A)
- FMR1 (fragile X messenger ribonucleoprotein 1)
- CALHM2 (calcium homeostasis modulator family member 2)

Gene list: PMC10257391-peerj-11-15459-s005.xlsx-Sheet1-Table S1 Differentially Expressed Genes DEGs In Caco-2 Cells Under LPS Stimulation IRF6
Study: PMC10257391
